uterine smooth muscle type I cell, uterus
Homo sapiens, Human Reference Atlas ASCT+B tables

Located in: inner uterine myometrium
Organ: uterus
References: PMID: 24243625; https://doi.org/10.1093/molehr/gat083; PMID: 23445904; https://doi.org/10.1186/1471-2393-13-S1-S7

Protein markers (6):
- a smooth muscle actin
- ALDH
- caldesmon
- tropomyosin
- THY1 (Thy-1 cell surface antigen)
- calponin
